Organism: Homo sapiens
Source: miEAA, NPInter mature

microRNAs (49):
- hsa-miR-4269
- hsa-miR-593-3p
- hsa-miR-1243
- hsa-miR-217-5p
- hsa-miR-877-3p
- hsa-miR-1226-3p
- hsa-miR-564
- hsa-miR-552-3p
- hsa-miR-744-3p
- hsa-miR-1257
- hsa-miR-378c
- hsa-miR-657
- hsa-miR-637
- hsa-miR-31-3p
- hsa-miR-762
- hsa-miR-4284
- hsa-miR-1228-3p
- hsa-miR-512-3p
- hsa-miR-1248
- hsa-miR-625-3p
- hsa-miR-634
- hsa-miR-193b-3p
- hsa-miR-199a-3p
- hsa-miR-449b-3p
- hsa-miR-199b-3p
- hsa-miR-93-3p
- hsa-miR-509-3-5p
- hsa-miR-3191-3p
- hsa-miR-106b-3p
- hsa-miR-214-3p
- hsa-miR-1182
- hsa-miR-3138
- hsa-miR-635
- hsa-miR-4257
- hsa-miR-890
- hsa-miR-891b
- hsa-miR-432-3p
- hsa-miR-331-3p
- hsa-miR-378a-3p
- hsa-miR-3177-3p
- hsa-miR-4291
- hsa-miR-422a
- hsa-miR-1193
- hsa-miR-761
- hsa-miR-193a-3p
- hsa-miR-1827
- hsa-miR-127-3p
- hsa-miR-3166
- hsa-miR-933

microRNA set: AP2A2
